Organism: Homo sapiens
Source: Enrichr library ARCHS4 Kinases Coexp
Set type: genes whose expression correlates most with the named gene across public RNA-seq samples
Resource: http://amp.pharm.mssm.edu/archs4

Genes (299):
AKT2, PLPP7, SYNM, SMTNL1, SMTNL2, FXYD1, FYCO1, APOBEC2, RYR1, TBX1, PDLIM3, AC013461.1, MYH1, TNNI2, TPM2, STBD1, ATP2A1, LDB3, OBSCN, CLIC5, KLHL40, HAUS5, LMCD1, HRC, USP13,
NRAP, SHISA4, RP11-613E4.5, PHKG1, MYL11, KBTBD13, TNNC2, RAD23A, FITM1, LMOD2, DDX11, SYNPO2, NEB, MUSTN1, CH17-472G23.4, RP11-451G4.2, VGLL2, LLNLR-304A6.2, FHOD1, DMPK, RHOBTB1, PFKFB1, DUSP29, ACO2, PPP2R3B,
SLN, MAMSTR, COQ10A, FBP2, DES, CACNB1, IPO13, JPH2, ASB2, ZNF768, CACNA1S, MYO18B, CACNG1, CAV3, STAC3, MTA1, HOXC10, SGCG, SVIL, TRIM54, SH3BGR, SLC25A4, ABLIM2, TCEA3, BIN1,
NFE2L1, CALML6, CEBPE, MSS51, DDIT4L, C19orf47, LRRC30, LRRC20, HSPB7, MYOM3, XIRP1, XIRP2, CKM, GOT2, SF3A2, KCNJ12, SRPK3, CAND2, NT5C1A, SPEG, ASB5, MYO18A, FANCA, RP11-958N24.1, MYBPC2,
IDH2, ANKRD23, S100A1, PEBP4, ADSS1, DUSP13B, TNNT1, SIX1, THOP1, DYRK1B, TNNT3, TRDN, CLUH, RNF123, ZNF512B, SLC29A2, TCAP, CEP85, JPH1, OGDH, TRIM7, ASB11, MYF6, PKD1P1, TMEM52,
COX6A2, CAP2, RNY4P13, UNC45B, RASA4B, HJV, FBXO17, GYS1, SNTA1, WI2-1896O14.1, CFL2, HHATL, DEPTOR, COQ8A, RTN2, CARM1, ANKRD2, MYOM1, HSPB6, CHRNA10, PGAM2, ACTN2, ASB16, YIPF7, MYOZ2,
TXLNB, HSPB2-C11orf52, CACNG6, GAMT, PERM1, BTBD1, MYH7, ATP2A2, MYOT, SPDYE2, KLHL34, PPP1R3A, TMEM38A, FEM1A, ENO3, FLNC, ACHE, PROSER3, KIF1C, SCN1B, SYNPO, KCNJ11, ART3, ACTA1, NEURL1,
SRL, PRKAG3, SMYD1, C10orf71, ATAD3B, SYPL2, AC007325.4, CDK16, TRIP10, FHL3, EEF1A2, AGL, LRP3, MAP3K10, PPDPFL, CLCN1, FHL1, MYBPC1, PTP4A3, CSRP3, AMPD1, MFN2, DHRS7C, NDOR1, DVL1,
PACSIN3, KLHL38, AMH, KLHL30, PYGM, TMOD4, RPL3L, TNNC1, ALPK3, EME2, PGM1, CA3, NMRK2, LRRC39, TMEM201, MYOZ3, MAST2, ART1, PDE4DIP, TNNI1, RABL6, STYXL2, MYOZ1, KCNS3, PHKA1,
ARHGAP33, SCN4A, CORO6, SMCO1, CMYA5, PPP1R3C, RP11-766F14.2, LRRC2, RPL7P3, PPP1R27, ASB12, MYL1, PDK2, NIPSNAP2, MB, STK25, ABRA, RIMBP3, MYL2, PPP1R1A, LRRC14B, RIMBP3B, SGCA, DNASE1L1, MYL3,
FBXO40, CASTOR2, UCP3, TRIM63, ASB10, MYH2, IDI2, CLTCL1, MACROD1, DUSP26, MYPN, TTN, LDHD, WDR62, WDR90, YBX3, HSPB8, ACTN3, KBTBD12, COX7A1, FABP3, CKMT2, KLHL41, PROB1, SMPX,
ADPRHL1, PFKM, DCAF6, CAPN3, PLCD4, KLHL31, RP11-250H24.2, CYB5R1, IP6K3, LBX1, PKD1P6, SYNPO2L, RBM24, ZBTB47, CPT1B, IL17D, MYOM2, GPD1L, MYADML2, CASQ1, SEMA6C, POPDC3, TACC2, ENDOG

Gene list: MAPK12 human kinase ARCHS4 coexpression
